Disease: hereditary spastic paraplegia 47
Species: Xenopus tropicalis
Database: Alliance of Genome Resources disease annotations
Description: A hereditary spastic paraplegia that has material basis in mutation in the AP4B1 gene on chromosome 1p13.
Identifier: DOID:0110799
Synonyms: AP4-RELATED INTELLECTUAL DISABILITY AND SPASTIC PARAPLEGIA; autosomal recessive spastic paraplegia 47; CPSQ5; spastic quadriplegic cerebral palsy 5; SPG47
Parent terms: is a autosomal recessive disease; is a spastic quadriplegic cerebral palsy; is a hereditary spastic paraplegia
Evidence codes: IEA electronic annotation

Associated genes (1):
- ap4b1 (adaptor related protein complex 4 subunit beta 1): implicated via orthology, IEA based on AP4B1 (Hsa), ap4b1 (Dre)
